Organism: Homo sapiens
Source: Harmonizome dataset DEPOD Substrates of Phosphatases
Set type: phosphatase
Association: substrate-phosphatase associations from curation of literature and protein informatics databases
Measurement: association by data aggregation

Genes (21):
AXIN1, CDC42BPA, CDC42BPB, CDK2, CDK6, CDK9, CETN1, EEF2, GRM3, IKBKB, MAP2K4, MAP2K6, MAPK14, MSN, PAK1, PAK2, PIK3R1, PRKCD, SMAD1, SMAD2, SMAD3

Gene list: PPM1A
protein phosphatase, Mg2+/Mn2+ dependent, 1A. The protein encoded by this gene is a member of the PP2C family of Ser/Thr protein phosphatases. PP2C family members are known to be negative regulators of cell stress response pathways. This phosphatase dephosphorylates, and negatively regulates the activities of, MAP kinases and MAP kinase kinases. It has been shown to inhibit the activation of p38 and JNK kinase cascades induced by environmental stresses. This phosphatase can also dephosphorylate cyclin-dependent kinases, and thus may be involved in cell cycle control. Overexpression of this phosphatase is reported to activate the expression of the tumor suppressor gene TP53/p53, which leads to G2/M cell cycle arrest and apoptosis. Three alternatively spliced transcript variants encoding distinct isoforms have been described. [provided by RefSeq, Jul 2008] (NCBI Entrez Gene Database, 5494)
Link: http://www.koehn.embl.de/depod/showp.php?gene=PPM1A
